Organism: Homo sapiens
Source: miEAA, GO Annotations indirect mature

microRNAs (8):
hsa-miR-1269a hsa-miR-1269b hsa-miR-1288-3p hsa-miR-26b-5p hsa-miR-3120-5p hsa-miR-4515 hsa-miR-4740-5p hsa-miR-6760-3p

microRNA set: cellular response to pyrimidine ribonucleotide (GO:1905835)
